GO term: response to phorbol 13-acetate 12-myristate
Species: Homo sapiens
Database: Gene Ontology annotations
Description: Any process that results in a change in state or activity of a cell or an organism (in terms of movement, secretion, enzyme production, gene expression, etc.) as a result of a phorbol 13-acetate 12-myristate stimulus.
Identifier: GO:1904627
Synonyms: response to phorbol 12-tetradecanoate 13-acetate; response to PMA; response to tetradecanoylphorbol acetate; response to TPA
Parent terms: is a response to lipid; is a response to alcohol; is a response to ketone
Child terms with annotated genes: cellular response to phorbol 13-acetate 12-myristate (10)
Aspect: biological process
Evidence codes: IEA electronic annotation

Genes annotated directly (2):
- ANXA7 (annexin A7): involved in, IEA
- PRKCA (protein kinase C alpha): involved in, IEA

Further genes annotated to more specific terms (10):
ADAM15, BTG2, CYBA, DEFB104A, FBP1, FOS, INHBB, MAP4K1, PRKD1, SPHK2
